GO term: kinase regulator activity
Species: Caenorhabditis elegans
Database: Gene Ontology annotations
Description: Modulates the activity of a kinase, an enzyme which catalyzes of the transfer of a phosphate group, usually from ATP, to a substrate molecule.
Identifier: GO:0019207
Parent terms: is a enzyme regulator activity
Child terms with annotated genes: kinase activator activity (25); kinase inhibitor activity (13); protein kinase regulator activity (63); phosphatidylinositol 3-kinase regulator activity (3); 1-phosphatidylinositol-3-kinase regulator activity (1)
Aspect: molecular function
Evidence codes: IBA biological aspect of ancestor

Genes annotated directly (3):
- C06A12.3 (GSKIP domain-containing protein): enables, IBA
- lelo-1 (GSKIP domain-containing protein): enables, IBA
- Y43F8B.2 (GSKIP domain-containing protein): enables, IBA

Further genes annotated to more specific terms (67):
- aakg-1 (CBS domain-containing protein)
- aakg-2 (CBS domain-containing protein)
- aakg-3 (CBS domain-containing protein)
- aakg-4 (CBS domain-containing protein)
- aap-1 (SH2 domain-containing protein)
- atg-13 (Autophagy-related protein 13 homolog)
- ccnk-1 (Cyclin-like domain-containing protein)
- cdc-48.3 (ATPase family protein 2 homolog)
- cdka-1 (Cyclin-dependent kinase 5 activator 1)
- cic-1 (Cyclin-C)
- cit-1.1 (Cyclin-T1.1)
- cit-1.2 (Cyclin-T1.2)
- cki-1 (Cyclin-dependent kinase inhibitor 1)
- cks-1 (Cyclin-dependent kinases regulatory subunit)
- cya-1 (G2/mitotic-specific cyclin-A1)
- cya-2 (Cyclin-like domain-containing protein)
- cyb-1 (G2/mitotic-specific cyclin-B1)
- cyb-2.1 (G2/mitotic-specific cyclin-B)
- cyb-2.2 (Cyclin N-terminal domain-containing protein)
- cyb-3 (G2/mitotic-specific cyclin-B3)
- cyd-1 (G1/S-specific cyclin-D)
- cye-1 (G1/S-specific cyclin-E)
- cyh-1 (Cyclin-H)
- cyl-1 (Cyclin L homolog cyl-1)
- cyy-1 (Cyclin-Y)
- egg-4 (Inactive protein-tyrosine phosphatase egg-4)
- epg-8 (MRG domain-containing protein)
- F08F1.9 (Cyclin-like domain-containing protein)
- F09G2.2 (Protein CNPPD1)
- F37A4.2 (PRKRIP1 family protein)
- gcn-1 (TOG domain-containing protein)
- hen-1 (HEsitatioN behavior)
- inx-19 (Innexin-19)
- K09E9.4 (NET domain-containing protein)
- kdin-1 (KAP NTPase domain-containing protein)
- kin-10 (Casein kinase II subunit beta)
- kin-2 (cAMP-dependent protein kinase regulatory subunit)
- lem-4 (Ankyrin repeat and LEM domain-containing protein 2 homolog)
- mnat-1 (CDK-activating kinase assembly factor MAT1)
- mob-1 (Mob1/phocein)
- mob-2 (Mps One Binder (Mats/MOB1) homolog;Mps one binder kinase activator-like 2)
- mob-3 (MOB kinase activator-like 3)
- mop-25.1 (Mo25 family protein)
- mop-25.2 (MO25-like protein 2)
- mop-25.3 (MO25-like protein 3)
- nsy-4 (Clc-like protein)
- old-2 (receptor protein-tyrosine kinase)
- R02C2.1 (Protein kinase domain-containing protein)
- R02F2.1 (Cyclin-like domain-containing protein)
- rei-1 (Guanine nucleotide exchange factor rei-1)
- rei-2 (Guanine nucleotide exchange factor rei-2)
- rheb-1 (GTP-binding protein Rheb homolog 1)
- rict-1 (RICTOR_N domain-containing protein;Rapamycin-insensitive companion of mTOR domain-containing protein)
- rplp-1 (Large ribosomal subunit protein P1)
- sorf-1 (Suppressor of organelle fusion 1)
- sorf-2 (Suppressor of organelle fusion 2)
- strd-1 (STE20-related kinase adapter protein strd-1)
- T07F10.5 (BRCT domain-containing protein)
- T12C9.7 (CYCLIN domain-containing protein;Cyclin-like domain-containing protein)
- T14E8.2 (uncharacterized protein)
- T24A6.1 (GNAT family N-acetyltransferase)
- T26C12.3 (RING-type domain-containing protein)
- tap-1 (TGF-beta-activated kinase 1 and MAP3K7-binding protein 1)
- wee-1.3 (Membrane-associated tyrosine- and threonine-specific cdc2-inhibitory kinase wee-1.3)
- wrm-1 (Armadillo repeat-containing protein wrm-1)
- Y39E4B.6 (IK cytokine;Smad nuclear-interacting protein 1)
- Y71G12B.27 (Cyclin-dependent kinases regulatory subunit)
